# D-ribose metabolic process (GO:0006014)

Organism: Danio rerio
Source: FishEnrichr library GO Biological Process GeneRIF Predicted zscore
Set type: genes predicted for the term from their co-expression with genes already linked to it

Genes (82):
adar, ajuba, akt2, alcamb, amotl2a, aqp3a, arf1, cad, cav1, cemip2, cers2b, cfl1l, col18a1a, creb3l2, ctnna1, cxadr, cyp26a1, cyp2aa9, dld, dlx3b, dusp6, elavl1a, ephb4a, ephb4b, ewsr1a,
fgfr1a, foxa3, frem1b, fzd2, fzd7a, gli2b, gpc4, grhl1, grhl3, gspt1l, hmgcs1, igf2bp1, inppl1a, ippk, ism1, jupa, kdm2aa, krt8, lama1, lamb1a, lum, mthfd1b, mttp, myh9a, myo5b,
net1, notch3, nucleolin, paics, pak2a, panx1a, pard6gb, pes1, plk4, plxnb2a.1, prpf8, ptbp1a, ptgdsb.1, rab11a, scrib, sec31a, slc16a1b, slc26a2, smarca4a, smo, tfap2a, tfap2c, tjp3, tp53bp2a, tp63,
vangl2, vclb, wee1, wls, wnt5b, yap1, ybx1
